PD228133
Homo sapiens, Probes & Drugs

Targets (11):
- AMPC: biochemical pActivity 6.1
- FBXO3 (F-box protein 3): biochemical pActivity 4.8
- HIF1A (hypoxia inducible factor 1 subunit alpha): biochemical pActivity 5.5
- HSP90AA1 (heat shock protein 90 alpha family class A member 1): biochemical pActivity 5.77
- KMT2A (lysine methyltransferase 2A): biochemical pActivity 4.55
- LMNA (lamin A/C): biochemical pActivity 4.9
- MAPT (microtubule associated protein tau): biochemical pActivity 4.95
- MEN1 (menin 1): biochemical pActivity 4.55
- PF3D7_1443900: biochemical pActivity 5.36
- RORC (RAR related orphan receptor C): biochemical pActivity 4.6
- TGR: biochemical pActivity 4.25
